negative regulation of secretion
Homo sapiens, miEAA, miRPathDB GO Biological process mature

microRNAs (1):
hsa-miR-199a-5p
